GO term: nonfunctional rRNA decay
Species: Gallus gallus
Database: Gene Ontology annotations
Description: An rRNA catabolic process that results in the targeted detection and degradation of aberrant rRNAs contained within translationally defective ribosomes, thereby acting as a quality-control system.
Identifier: GO:0070651
Parent terms: is a rRNA catabolic process
Aspect: biological process
Evidence codes: IEA electronic annotation

Genes annotated directly (2):
- RNF10 (ring finger protein 10): involved in, IEA
- RIOK3 (RIO kinase 3): involved in, IEA
